Disease: PHARC syndrome
Species: Homo sapiens
Database: Rat Genome Database disease ontology annotations
Description: A syndrome that is characterized by polyneuropathy, hearing loss, cerebellar ataxia, retinitis pigmentosa and early-onset cataract.
Identifier: DOID:0080181
Synonyms: ABHD12-RELATED CONDITION; ABHD12-RELATED DISORDERS; PHARC; polyneuropathy, hearing loss, ataxia, retinitis pigmentosa, and cataract; polyneuropathy, hearing loss, ataxia, retinitis pigmentosa and cataract (PHARC); polyneyropathy, hearing loss, ataxia, retinitis pigmentosa, and cataract
Parent terms: is a autosomal recessive disease; is a retinitis pigmentosa; is a polyneuropathy; is a syndrome; is a cataract; is a Ataxia
Evidence codes: EXP inferred from experiment; IAGP association of genotype and phenotype; ISS sequence or structural similarity

Genes annotated directly (1):
- ABHD12 (abhydrolase domain containing 12, lysophospholipase): EXP from CTD; IAGP from ClinVar; IAGP from OMIM; 7 more
